response to toxic substance
Canis lupus familiaris, Gene Ontology annotations

Any process that results in a change in state or activity of a cell or an organism (in terms of movement, secretion, enzyme production, gene expression, etc.) as a result of a toxic stimulus.

Identifier: GO:0009636
Parent terms: is a response to chemical
Child terms with annotated genes: response to mycotoxin (1); cellular response to toxic substance (114); detoxification (126)
Aspect: biological process
Evidence codes: IBA biological aspect of ancestor; IEA electronic annotation; ISS sequence or structural similarity

Genes annotated directly (1):
- CCL3 (chemokine (C-C motif) ligand 3): involved in, ISS

Genes annotated directly: involved in, IEA (8):
- DHRS2 (dehydrogenase/reductase 2)
- AQP10 (aquaporin 10)
- SLC6A4 (solute carrier family 6 member 4)
- SCN11A (sodium voltage-gated channel alpha subunit 11)
- TRPM6 (transient receptor potential cation channel subfamily M member 6)
- BCL2 (BCL2 apoptosis regulator)
- AHR (aryl hydrocarbon receptor)
- SCFD1 (sec1 family domain containing 1)

Genes annotated directly: involved in, IBA; IEA (4):
- PON2 (paraoxonase 2)
- PON3 (paraoxonase 3)
- PON1 (paraoxonase 1)
- BLMH (bleomycin hydrolase)

Further genes annotated to more specific terms (133):
A0A8I3MGP6 A0A8I3MPJ5 A0A8I3MQV8 A0A8I3N0Y4 A0A8I3NGB2 A0A8I3NHE7 A0A8I3NJR8 A0A8I3NL40 A0A8I3NP28 A0A8I3NWL4 A0A8I3NXE5 A0A8I3NY67 A0A8I3PI24 A0A8I3PNA7 A0A8I3PNC6 A0A8I3PR58 A0A8I3PX46 A0A8I3RVG4 A0A8I3S5X5 AADAC ABCB1 ABCB6 ADH4 ADH5 ADK
AKR7L ALDH1A1 ALDH3A1 ALDH3A2 ALOX5AP APOA4 APOE APOM AQP8 AQP9 CAT CCS CERS1 CES2 CP CYGB DUOX2 EDN1 EDNRA EPX ESD FABP1 GATD1 GPX1 GPX2
GPX3 GPX4 GPX5 GPX6 GPX7 GPX8 GSR GSTK1 GSTO1 GSTO2 HAGH HAGHL HBA HBB HBM HBQ1 LANCL1 LOC100855634 LOC119870527 LOC119877135 LOC485255 LOC609402 LPO LTC4S MAPDA
MB MGST1 MGST2 MGST3 MPO MT-III MT1E MT2A MT4 NQO1 NXN OPRD1 PCSK1N PGP PINK1 PNKD PRDX1 PRDX2 PRDX3 PRDX4 PRDX5 PRDX6 PRKN PRXL2A PTGES
PTGS1 PTGS2 PXDN PXDNL RAB29 RAB40B RALBP1 RDH11 RDH12 SELENOS SELENOT SESN2 SLC11A1 SLC22A2 SLC29A4 SLC30A1 SLC30A10 SLC39A8 SLC47A1 SLC47A2 SOD1 SOD2 SOD3 SRXN1 SUCLG1
TP53INP1 TPO TRPA1 TST TXNRD1 TXNRD2 TXNRD3 UBIAD1
